Organism: Homo sapiens
Source: DGIdb

Targets (7):
- ERAP2 (endoplasmic reticulum aminopeptidase 2): DTC
- ERAP1 (endoplasmic reticulum aminopeptidase 1): DTC
- CYP2A6 (cytochrome P450 family 2 subfamily A member 6): inhibitor; GuideToPharmacology
- GAA (alpha glucosidase): DTC
- HIF1A (hypoxia inducible factor 1 subunit alpha): DTC
- HSD17B10 (hydroxysteroid 17-beta dehydrogenase 10): DTC
- POLK (DNA polymerase kappa): DTC

Compound: ESCULETIN
